GO term: natural killer cell differentiation
Species: Danio rerio
Database: Gene Ontology annotations
Description: The process in which a relatively unspecialized cell acquires the specialized features of a natural killer cell.
Identifier: GO:0001779
Synonyms: NK cell differentiation
Parent terms: is a lymphocyte differentiation; is a natural killer cell activation
Aspect: biological process
Evidence codes: IBA biological aspect of ancestor; IMP mutant phenotype; ISS sequence or structural similarity

Genes annotated directly (3):
- jak3 (Janus kinase 3 (a protein tyrosine kinase, leukocyte)): acts upstream of or within, IMP PMID:27810924
- rabl3 (RAB, member of RAS oncogene family-like 3): involved in, ISS
- si:ch73-40a2.1 (si:ch73-40a2.1): involved in, IBA
